# RHEUMATOID ARTHRITIS

Organism: Homo sapiens
Source: Enrichr library Jensen DISEASES Curated 2025
Set type: genes associated with a disease
Resource: http://diseases.jensenlab.org/

Genes (71):
UBE2L3, HLA-DRB1, SLC11A1, IL2RA, ZFP36L1, IL6, SAA1, IL21, HLA-DQA1, HLA-G, PXK, ANKRD55, PRKCQ, IL2, IRAK1, TTR, LACC1, FCGR2B, CD5, STAT4, IL6R, CCL21, HLA-B, CCR6, CD58,
KIF5A, IKZF3, RCAN1, REL, CD28, MIF, NFKBIL1, HLA-DPB1, PIP4K2C, TRAF1, RASGRP1, TYK2, IL2RB, ARID5B, CD40, FAS, IRF8, RUNX1, AFF3, CD247, TNF, POU3F1, TLE3, TNFAIP3, FCGR2A,
TRAF6, HLA-A, C5, PRDM1, CCN6, SPRED2, PTPN22, GATA3, HLA-DQB1, PTPRC, IRF5, PTPN2, TNFRSF14, TAGAP, CTLA4, RBPJ, SAA2, PADI4, IL6ST, CD2, BLK
